# Neurodevelopmental Disorder with Movement Abnormalities, Abnormal Gait, and Autistic Features

Organism: Rattus norvegicus
Source: Rat Genome Database disease ontology annotations
Evidence codes: ISO sequence orthology

A neurodevelopmental disorder characterized by infantile-onset global developmental delay with severe to profound intellectual disability, mildly delayed walking with broad-based and unsteady gait, and absence of meaningful language. Patients have features of autism, with repetitive behaviors and poor communication, but usually are socially reactive and have a happy demeanor.

Genes annotated directly (1):
- Zswim6 (zinc finger, SWIM-type containing 6): ISO from OMIM; ISO from ClinVar PMID:16199547

Identifier: DOID:9009123
Synonyms: NEDMAGA
Parent terms: is a Neurodevelopmental Disorders
